hypoxanthine oxidase activity
Sus scrofa, Gene Ontology annotations

Catalysis of the reaction: hypoxanthine + H2O + O2 = xanthine + H2O2.

Identifier: GO:0070675
Parent terms: is a oxidoreductase activity, acting on CH or CH2 groups, oxygen as acceptor
Aspect: molecular function
Evidence codes: IEA electronic annotation

Genes annotated directly (1):
- XDH (xanthine dehydrogenase): enables, IEA
